Drugs and their targets in the Therapeutic Target Database (DSigDB)
Organism: Homo sapiens
Each line gives the genes, then the name.

inhibitor of NOS1, NOS3, NOS2 -> 5,6-Dihydro-4H-1,3-thiazin-2-amine
inhibitor of NOS1, NOS3, NOS2 -> CHEMBL161118
inhibitor of NOS1, NOS3, NOS2 -> Azepan-(2Z)-ylideneamine
inhibitor of NOS1, NOS3, NOS2 -> L-NNA
inhibitor of NOS1, NOS3, NOS2 -> CHEMBL362772
inhibitor of NOS1, NOS3, NOS2 -> L-NIL
inhibitor of NOS1, NOS3, NOS2 -> CHEMBL364230
inhibitor of NOS1, NOS3, NOS2 -> CHEMBL361722
inhibitor of NOS1, NOS3, NOS2 -> N-omega-Hydroxy-L-arginine
inhibitor of NOS1, NOS3, NOS2 -> CHEMBL186431
inhibitor of NOS1, NOS3, NOS2 -> CHEMBL185161
inhibitor of NOS1, NOS3, NOS2 -> 2-amino-4-methylpyridine
inhibitor of NOS1, NOS3, NOS2 -> CHEMBL443862
inhibitor of NOS1, NOS3, NOS2 -> CHEMBL106820
inhibitor of NOS1, NOS3, NOS2 -> CHEMBL182305
inhibitor of NOS1, NOS3, NOS2 -> CHEMBL106425
inhibitor of NOS1, NOS3, NOS2 -> CHEMBL193007
inhibitor of NOS1, NOS3, NOS2 -> CHEMBL88308
inhibitor of NOS2 -> CHEMBL348860
inhibitor of NOS2 -> CHEMBL110498
inhibitor of NOS2 -> THIOCOUMARIN
inhibitor of NOS2 -> 6-methyl-5,6-dihydro-4H-1,3-thiazin-2-amine
inhibitor of NOS2 -> 4-(1h-imidazol-1-yl)phenol
inhibitor of NOS2 -> CHEMBL448703
inhibitor of NOS2 -> CHEMBL322085
inhibitor of NOS2; drug s of NOS2 -> hydrocortisone
inhibitor of NOS2 -> CHEMBL595197
inhibitor of NOS2 -> CHEMBL89282
inhibitor of NOS2 -> CHEMBL501620
inhibitor of NOS2 -> 2-AMINOTHIAZOLE
inhibitor of NOS2 -> 2-oxazolamine, 4,5-dihydro-
inhibitor of NOS2 -> CHEMBL500364
inhibitor of NOS2 -> CHEMBL464556
inhibitor of NOS2 -> CHEMBL509542
inhibitor of NOS2 -> CHEMBL92422
inhibitor of NOS2 -> S-Ethylisothiourea hydrobromide
inhibitor of NOS2 -> CHEMBL362366
inhibitor of NOS2 -> CDDO
inhibitor of NOS2 -> N-Benzylacetamidine Hydrobromide
inhibitor of NOS2 -> 4R-FLUORO-N6-ETHANIMIDOYL-L-LYSINE
